GO term: C-5 sterol desaturase activity
Species: Sus scrofa
Database: Gene Ontology annotations
Description: Catalysis of the reaction: 5,7,24(28)-ergostatrienol + O2 + NADPH = 5,7,22,24(28)-ergostatetraenol + 2 H2O + NADP+.
Identifier: GO:0000248
Synonyms: sterol-C5-desaturase activity
Parent terms: is a sterol desaturase activity
Aspect: molecular function
Evidence codes: IBA biological aspect of ancestor

Genes annotated directly (1):
- SC5D (sterol-C5-desaturase): enables, IBA
